Organism: Bos taurus
Source: Gene Ontology annotations
Aspect: molecular function
Evidence codes: IEA electronic annotation; ISS sequence or structural similarity

Genes annotated directly (4):
- AKR1C3: enables, IEA
- AKR1C4: enables, IEA
- DHRS9: enables, IEA
- HSD17B10: enables, IEA; ISS

Further genes annotated to more specific terms (2):
HSD17B6, HSD17B8

GO term: 17-beta-hydroxysteroid dehydrogenase (NAD+) activity
Catalysis of the reaction: a 17-beta-hydroxysteroid + NAD+ = a 17-oxosteroid + NADH + H+.
Identifier: GO:0044594
Parent terms: is a steroid dehydrogenase activity, acting on the CH-OH group of donors, NAD or NADP as acceptor
Child terms with annotated genes: testosterone dehydrogenase (NAD+) activity (6)
